Organism: Mus musculus
Source: Rat Genome Database disease ontology annotations
Further genes annotated only to more specific terms: 2074
Evidence codes: EXP inferred from experiment; IAGP association of genotype and phenotype; IDA direct assay; IEP expression pattern; IMP mutant phenotype; ISO sequence orthology

Genes annotated directly (232):
- Asic1: ISO from CTD PMID:11588175
- Ahr: ISO from CTD PMID:22273745
- Sult2b1: ISO from CTD PMID:27052460
- Tacr1: ISO PMID:18053315
- Myd88 (myeloid differentiation primary response gene 88): ISO from CTD PMID:22053092
- Mir34a: ISO from CTD PMID:23834033
- Ido1: ISO from CTD PMID:16365156
- Ctla4: ISO PMID:21072213
- Akt1 (Akt serine/threonine kinase 1): IMP PMID:19622728; ISO from CTD PMID:24448315 | severity, IMP PMID:23904165
- Il6: ISO from CTD PMID:11181422 | treatment, ISO PMID:25319517
- Zfp36: ISO from CTD PMID:12756304
- Vdr: ISO PMID:20008294
- Gal: ISO from CTD PMID:17999197
- Fndc5: ISO from CTD PMID:32165127
- Cck: ISO from CTD PMID:14599722
- Tgfa: ISO from CTD PMID:11919079
- Il1b (interleukin 1 beta): ISO from CTD PMID:11181422; ISO PMID:15050649; ISO PMID:17676395; 1 more | treatment, ISO PMID:25706245; ISO PMID:26069367
- Ucn3: ISO from CTD PMID:16855006
- Muc2: ISO PMID:15980276
- Tnfrsf1b (tumor necrosis factor receptor superfamily, member 1b): ISO PMID:21081778
- Mmp2: ISO from CTD PMID:24795235
- Dusp10: ISO from CTD PMID:17151092
- Ptgdr2: IMP PMID:21646789
- Il1rn: ISO PMID:15050649; ISO from CTD PMID:25665855
- Mmp9: IEP PMID:16489579; ISO from CTD PMID:24429678
- Trf: ISO from CTD PMID:20008134
- Bdkrb2: IMP PMID:15021973; ISO from CTD PMID:20152050; ISO PMID:7791078
- Ace2 (angiotensin converting enzyme 2): ISO from CTD PMID:19453650
- Grk5: IAGP PMID:20945396
- Lcn2: ISO from CTD PMID:20118187
- Sparc: IAGP PMID:17717147
- Il1rl1: ISO from CTD PMID:40097042
- Pomc: IDA PMID:2550304; IEP PMID:21378282; ISO PMID:27837406
- Selenos: ISO from CTD PMID:16227999
- Tnfaip6: treatment, ISO PMID:21837654
- Tslp: ISO from CTD PMID:28329851
- Tnfaip3 (tumor necrosis factor, alpha-induced protein 3): ISO from CTD PMID:24453940
- Ccr1: IMP PMID:17234893; IMP PMID:18088392
- Apoa4: ISO PMID:10892728
- Mir22: ISO from CTD PMID:28161397
- Mif: IDA PMID:17435771; ISO PMID:16455830; ISO from CTD PMID:20127836
- Aif1: ISO PMID:19020040
- Bdkrb1: ISO from CTD PMID:20152050
- Ugt1a1: IEP PMID:16339353
- Ptpn1: ISO from CTD PMID:28899902
- Scgb1a1: ISO from CTD PMID:16052892
- Agtr1a: IMP PMID:15153562
- Chuk: IEP PMID:20472709
- Hmox1: ISO from CTD PMID:12649161
- Gba1: IMP PMID:11994410
- Ikbkb: ISO from CTD PMID:29036520
- Tlr4: ISO from CTD PMID:16651628
- Cyp1a1: ISO PMID:16006567
- Vegfa: ISO from CTD PMID:19324842
- Cln6: ISO from CTD PMID:23789114
- Plau: IMP PMID:20466854; ISO PMID:20646237
- Ccr5: ISO PMID:16320322
- Mvk (mevalonate kinase): ISO from CTD PMID:24073415
- Il13: ISO from CTD PMID:22867017
- Hp (haptoglobin): ISO PMID:12669191
- Tes: ISO from CTD PMID:39237074
- S100b: ISO PMID:21034449
- Ccl4: ISO from CTD PMID:19762220
- Ren2: EXP from CTD PMID:12586211
- Cx3cr1 (C-X3-C motif chemokine receptor 1): IMP PMID:23299473; ISO PMID:23110394
- Spp1: IDA PMID:16105024
- Pgf: ISO PMID:19356732 | severity, IAGP PMID:15911697; ISO PMID:17157858
- Npy5r: ISO PMID:12161018
- Il15: ISO PMID:12572774
- Angpt1: ISO from CTD PMID:18480750
- Lep: ISO from CTD PMID:14599722
- Slc22a5: ISO from CTD PMID:21641380
- Ucn: ISO from CTD PMID:10213916
- F3 (coagulation factor III, tissue factor): ISO PMID:25772383
- S100a8: ISO PMID:15221771
- Tnfrsf11b: ISO from CTD PMID:23333834
- Hmgb1: ISO from CTD PMID:21617575
- Gata3: ISO from CTD PMID:22325453
- Lst1: severity, ISO PMID:16362817
- Pla2g4a (phospholipase A2, group IVA (cytosolic, calcium-dependent)): ISO PMID:17305324
- Ltb4r1: ISO from CTD PMID:10934231
- Pdpn: ISO PMID:15849211
- Ccl5: IEP PMID:19486528; ISO PMID:17164972
- Thbd: treatment, ISO PMID:24004409
- Cdk5: ISO PMID:16407116
- Akr1b1: IDA PMID:17030682
- Ptgs2 (prostaglandin-endoperoxide synthase 2): IMP PMID:17701021; ISO from CTD PMID:11094054; ISO PMID:18266613; 1 more
- Bdnf: IEP PMID:20223282; ISO from CTD PMID:21087489
- Alox5ap: IMP PMID:19749079
- Nppb: ISO from CTD PMID:19803787
- Alox15: IMP PMID:17384141; IMP PMID:19787041
- Pcsk2: ISO PMID:14630714; ISO PMID:27837406
- Fgf2 (fibroblast growth factor 2): ISO PMID:19474406; ISO from CTD PMID:21087489
- Trp73: ISO from CTD PMID:28212736
- Mki67: ISO PMID:21536322
- Ccl3: ISO from CTD PMID:19762220
- Sdc1: IMP PMID:14704229
- Atp7b: ISO from CTD PMID:22945834
- Ednra: IMP PMID:18632188
- Klk1: ISO PMID:17015177
- Adora1: ISO PMID:2167912
- Spink1: ISO PMID:7526044
- Tsc2: ISO from CTD PMID:26297436
- Ager (advanced glycosylation end product-specific receptor): ISO PMID:21906738; ISO from CTD PMID:22178603
- Tgfb1: ISO from CTD PMID:19138248
- Abcb4: ISO from CTD PMID:22022477
- F2r (coagulation factor II thrombin receptor): ISO from CTD PMID:20008134
- Kcnk2: ISO PMID:22273507
- Galns: ISO from CTD PMID:7849337
- Ccl2 (C-C motif chemokine ligand 2): ISO from CTD PMID:14570645; ISO PMID:20921064
- Ptges: ISO PMID:15044444; ISO from CTD PMID:25314295
- Bpifa1: ISO PMID:20949060
- Rorc: ISO from CTD PMID:22325453
- Sell: IEP PMID:22391529
- Icam1: IMP PMID:15037117; ISO from CTD PMID:19324842; ISO PMID:20980457 | treatment, IEP PMID:21658725; ISO PMID:20600813
- Cxcr3: ISO from CTD PMID:12517959
- Cd40: IMP PMID:17804565
- Cxcl1: ISO PMID:19497959; ISO PMID:8833037
- Il1a: ISO from CTD PMID:21467745; ISO PMID:2636224 | treatment, IEP PMID:8761432
- Cd3e: ISO from CTD PMID:22325453
- Sts: ISO from CTD PMID:24497646
- Masp2: ISO from CTD PMID:12904520
- Mir217: ISO from CTD PMID:26891083
- Oxt: ISO from CTD PMID:18940936
- Il10: IMP PMID:20304473; IMP PMID:20357828; ISO from CTD PMID:11181422; 2 more
- Mtor: treatment, ISO PMID:23211629
- Stat3: ISO from CTD PMID:20943775
- Kdm3b (KDM3B lysine (K)-specific demethylase 3B): ISO from ClinVar PMID:25741868
- Timp1 (tissue inhibitor of metalloproteinase 1): ISO from CTD PMID:17569694
- Nr1h4: ISO from CTD PMID:29142166
- Ppara: ISO from CTD PMID:21300114
- Chrnb2: ISO from CTD PMID:20943775
- Cxcl3: ISO PMID:8833037
- Akap12: ISO PMID:24623461
- Tfrc (transferrin receptor): ISO from CTD PMID:16603144
- Csf2: ISO from CTD PMID:23159501
- Alox5 (arachidonate 5-lipoxygenase): IMP PMID:1386887
- Parp1: ISO from CTD PMID:18261157
- Serpinc1: ISO PMID:17850787 | treatment, ISO PMID:16095456
- Ifnl3: ISO from CTD PMID:28394349
- Col2a1: ISO from CTD PMID:24144632
- Ccl11: ISO from CTD PMID:23707484
- Cd36: IMP PMID:22470565
- Tlr2: IDA PMID:20016195; IMP PMID:19479087; ISO PMID:16154916; 2 more
- Ngf: ISO from CTD PMID:10653021; ISO PMID:19200610
- Kynu: ISO from CTD PMID:16365156
- Mbp (myelin basic protein): ISO from CTD PMID:15159442
- Pcsk1: ISO PMID:14630714; ISO PMID:27837406
- Ifng: ISO from CTD PMID:21937650 | resistance, IDA PMID:20953328
- Pde5a: ISO PMID:19129291
- Cxcl2: ISO from CTD PMID:23451061
- Egfr: ISO PMID:22824323
- Asic3: ISO from CTD PMID:11588175
- Casp1 (caspase 1): ISO from CTD PMID:22325453
- Oprm1: ISO PMID:19298846
- Serpinf1: ISO PMID:18322021
- Ercc1: IMP PMID:24011075
- Irf7 (interferon regulatory factor 7): ISO from CTD PMID:20513754
- Ambp: ISO PMID:17765145
- Ltf: ISO from CTD PMID:16141546
- Nlrp3: ISO from CTD PMID:12032915
- Cyp2b13: ISO from CTD PMID:21467745
- Mir30c-1: ISO from CTD PMID:34217758
- Agtr2: IMP PMID:15153562
- Acsl3: ISO PMID:14622223
- Tnfsf15: ISO from CTD PMID:20980995
- Plaur: ISO from CTD PMID:22261521
- Mpo: ISO from CTD PMID:10407471
- Pdgfb: ISO PMID:11780721
- F2rl1: ISO from CTD PMID:12682265
- Slc11a1: IAGP PMID:17035062; ISO from CTD PMID:38762191
- Tfam: ISO PMID:22469910
- Tacr3: ISO PMID:10891623
- Sod1: ISO from CTD PMID:22867017
- Plaa (phospholipase A2, activating protein): ISO from CTD PMID:11094054
- Il17ra: ISO from CTD PMID:29724254
- Camk2a: ISO PMID:12176168
- Il17a: ISO from CTD PMID:22617429
- Acss2: ISO PMID:25533197
- Cebpb: ISO PMID:10370372
- Jak2: ISO from CTD PMID:20943775
- A2m: ISO PMID:6202298
- Pparg: ISO PMID:18455351; ISO PMID:18479673; ISO from CTD PMID:19926821
- Adipoq (adiponectin, C1Q and collagen domain containing): ISO from CTD PMID:12860835
- Cxcl15: ISO from CTD PMID:20578705
- Asic2: ISO from CTD PMID:11588175
- Trpv1: ISO from CTD PMID:17575321; ISO PMID:21958434
- Efnb1: ISO from CTD PMID:24098442
- Serpina3k: EXP from CTD PMID:19324842
- Crhr2: ISO from CTD PMID:16855006
- Trpa1 (transient receptor potential cation channel, subfamily A, member 1): ISO from CTD PMID:20601631 | treatment, IMP PMID:22905134
- Calca: ISO from CTD PMID:11588175; ISO PMID:21958434
- Acsl4 (acyl-CoA synthetase long-chain family member 4): ISO PMID:14622223
- Tlr9: ISO from CTD PMID:19797157
- Serping1 (serine (or cysteine) peptidase inhibitor, clade G, member 1): treatment, ISO PMID:27153875
- Crp: ISO from ClinVar; ISO from CTD PMID:14970111; ISO PMID:19917410
- Tnf: ISO from CTD PMID:11181422 | treatment, ISO PMID:25706245; ISO PMID:26069367
- Sh2b3: ISO from CTD PMID:21496118
- Procr: ISO from CTD PMID:23774263
- Tac1: ISO from CTD PMID:14499429; ISO PMID:18053315
- Mir21a: ISO from CTD PMID:29355689
- Eif4ebp1: ISO from CTD PMID:26297436
- Selp: IEP PMID:22391529
- Trpc1: ISO from CTD PMID:25736131
- Nos2: ISO from CTD PMID:11289658
- Apoa1: ISO from CTD PMID:20972769
- Epo (erythropoietin): ISO from CTD PMID:21497595
- Tnfrsf11a (tumor necrosis factor receptor superfamily, member 11a, NFKB activator): ISO PMID:18248671
- Cxcr2: IMP PMID:23144964; ISO PMID:15516486
- Ntrk2: ISO PMID:21958434
- Pik3cg: ISO PMID:17526805
- F11r: ISO PMID:17007822
- Fgg: treatment, ISO PMID:11490095
- Cysltr1: ISO PMID:12487226
- Anxa1: ISO PMID:11005211
- Egr1: ISO from CTD PMID:22094456
- Chrna4: ISO from CTD PMID:20943775
- Tlr6: IDA PMID:20016195; ISO PMID:16154916
- Tbx21: ISO from CTD PMID:22325453
- Il4i1: ISO from CTD PMID:36537648
- Npff: ISO PMID:10220558
- Itgal: IMP PMID:15037117
- Pla2g7: ISO PMID:19886071
- Ptger4: ISO from CTD PMID:18287210 | treatment, ISO PMID:18498708
- Acsl6: ISO PMID:14622223
- Agt: ISO from CTD PMID:15944212
- Chia1: IMP PMID:17450126
- Cybb: IMP PMID:19234224
- Cabs1: treatment, ISO PMID:25632019
- Trex1: ISO from CTD PMID:16845398
- Edn1: ISO from CTD PMID:23451061
- Wdr1: ISO from CTD PMID:17515402

Disease: Inflammation
A pathological process characterized by injury or destruction of tissues caused by a variety of cytologic and chemical reactions. It is usually manifested by typical signs of pain, heat, redness, swelling, and loss of function.
Identifier: DOID:9005372
Synonyms: Inflammations; inflammatory disease
Parent terms: is a Immune & Inflammatory Diseases; is a Pathologic Processes
Child terms with annotated genes: sinusitis (81); autoinflammatory disease (147); immunodeficiency 82 (1); immunodeficiency 71 (1); osteomyelitis (18); nephritis (421); rheumatic disease (761); neuritis (189); pharyngitis (3); gastroenteritis (486); dermatitis (468); myelitis (29); rhinitis (218); pancreatitis (222); pneumonia (289); bronchitis (109); myositis (90); encephalomyelitis (174); spondylitis (45); thyroiditis (50); Systemic Inflammatory Response Syndrome (390); Neurogenic Inflammation (15); Foreign-Body Reaction (3); Serositis (2); Acute-Phase Reaction (22); Suppuration (51); Otitis (139); Autoinflammation with Arthritis and Dyskeratosis (1); systemic lupus erythematosus (211); meningitis (84); encephalitis (88); fasciitis (1); periostitis (2)
